Organism: Homo sapiens
Source: miEAA, NPInter mature

microRNAs (3):
hsa-miR-874-3p, hsa-miR-22-3p, hsa-miR-93-3p

microRNA set: GPR162
